Organism: Homo sapiens
Source: ChEA3, Enrichr query co-occurrence library
Content: the 300 genes that most often appear with the factor in gene lists submitted for enrichment analysis

Co-occurring genes (299):
NCOA3, BHLHE40, CTDSP2, EGR1, FOS, DDIT4, LCOR, COLEC11, HHAT, PTP4A3, PFKFB3, NFIA, CD44, TRAF3, NEURL1, GDF15, JUNB, HOOK2, CCDC7, PXDN, CXCL10, PRKCSH, HOOK1, PLPPR3, BTG2,
CADPS2, AURKB, NR4A2, DRAM1, POLR1G, CCDC146, IL7R, SVIL, SESN1, MELTF, DHRS3, OSER1, VSIG2, IRF2BP2, REEP3, CBX4, TGFBR3, ADM, NEAT1, GBP2, ARID5B, PIK3R1, ARHGAP42, TRIM8, HNRNPF,
FANK1, PCDHGA5, MRTFA, ABCA1, SQSTM1, WSB1, SLC38A2, CDKN2C, TNS3, RFX3, EFNA2, SESN3, ATXN1, GRK5, RGS18, KLF13, GADD45B, ATF3, SMIM29, CDKN1A, TENT5C, WEE1, NCOA7, DUSP12, MXI1,
ARHGAP18, PDPK1, HECA, S1PR1, DUSP5, BIRC3, KLF6, GATD3, SPATA6, DDR2, PDE4DIP, DDOST, PITRM1, ZBTB20, LNPEP, ARHGAP12, SMAD7, MALAT1, INSIG1, HSPB1, DHX8, CCN2, CCND1, SMAD3, GNPDA1,
CCNY, CREBRF, BCL3, JARID2, SERPINB8, CELSR1, LRIG1, ECE1, NRP1, PLXNC1, TNFAIP8, ITM2C, EFHC1, BCL2, KCND3, CHD2, CHD9, ICAM1, UTRN, SLC1A4, ID2, AHR, MEF2C, RUNX1, KLHL24,
CDC42EP3, PMAIP1, XXYLT1, ZNF503, CPT1A, VSIR, SEPTIN9, DRC8, NOTCH1, KATNAL1, UGT2B4, SIK1, SLC38A1, AMPD3, IL1R1, MAFB, FOSL2, UNC5B, DUSP6, MDM2, SOAT2, CXCL8, GSN, SULF2, CD82,
MLF2, ZFP36L1, ARRDC3, MEF2D, NR4A1, JUN, NLRP6, ADAM12, PLEKHG1, MYC, IFI6, GPR155, FBN1, THBS1, CORO6, PRKCE, IER3, VEGFA, TP53INP2, LAPTM5, SGK3, TGFB2, NOTCH2, TNFSF10, CSF1,
PLPP3, ACOT11, PLXND1, PKN1, BTG1, PIK3IP1, FBXL20, PFKP, ZMIZ1, RAB27B, FANCA, IL32, EPHA2, FOXN2, CIRBP, CXCR4, GSE1, FAM107B, BCL2L11, BHLHE41, TGFBR2, CPM, CHD6, SH3GLB1, JAK1,
TCTN1, CSGALNACT1, MNT, SGMS1, SAMTOR, SLC22A5, ZNF846, TXNIP, TINAGL1, ID3, DPYSL2, PHLDA1, CPEB4, PGAP3, LYST, ZEB1, NOL4L, ARL4C, STING1, ZC3H12A, SOCS3, GBP3, CCN1, STARD13, DLEC1,
SLC7A5, ULK4, POPDC1, NID1, ARHGEF3, CPOX, ARID1B, CCDC191, AHNAK, TBL1XR1, SH3BGRL3, TNFRSF1B, PTGS2, FMO4, EGLN3, PLAU, ABAT, ZC3H12C, ADA, SLC27A3, SPRED2, CFLAR, RGS2, MECOM, PKN2,
H2BC21, PDK4, IQUB, NEK5, ZFHX3, AP3M2, DUSP4, ARRDC2, P4HA1, TOB1, ITGB8, KAT6B, NPRL3, TRIB1, BAMBI, JAK2, PDCD4, CEP126, TP53I11, ETV5, FCHSD2, BBC3, ANXA11, ID1, TSC22D2,
DYSF, GADD45A, CSGALNACT2, APOLD1, LETM2, IER2, PCDHB16, RHOBTB1, KITLG, CCL2, PGF, PPP1R15A, YOD1, MPZL1, WWTR1, TM4SF1, NR4A3, SESN2, IFFO2, ALOX5AP, KLF5, RETREG1, ADAMTS1, CYP1B1

Transcription factor: ZNF487 (zinc finger protein 487)
